Organism: Caenorhabditis elegans
Source: Alliance of Genome Resources curated wild-type expression

Genes expressed here (57):
- ace-2 (Carboxylic ester hydrolase): (Nematoda Life Stage, in situ reporter) PMID:26705699
- acr-15 (Acetylcholine receptor subunit alpha-type acr-15): (Nematoda Life Stage, in situ reporter) PMID:17081982
- add-1 (Adducin-related protein 1;Class II aldolase/adducin N-terminal domain-containing protein): (Nematoda Life Stage, in situ reporter) PMID:22307086
- cam-1 (Tyrosine-protein kinase receptor cam-1): (Nematoda Life Stage, in situ reporter) PMID:10556063
- ceh-100 (Homeobox domain-containing protein): (L4 larva Ce, expression assay) PMID:32814896
- ceh-18 (Homeobox protein ceh-18;POU domain protein): (L4 larva Ce, in situ reporter) PMID:32814896
- ceh-21 (Homeobox protein ceh-21): (L4 larva Ce, in situ reporter) PMID:32814896
- ceh-30 (Homeobox protein ceh-30): (L4 larva Ce, in situ reporter) PMID:32814896
- ceh-31 (Homeobox protein ceh-31): (L4 larva Ce, in situ reporter) PMID:32814896
- ceh-38 (Homeobox protein ceh-38;One cut domain family member): (L4 larva Ce, in situ reporter) PMID:32814896
- ceh-39 (Homeobox protein ceh-39): (L4 larva Ce, in situ reporter) PMID:32814896
- ceh-41 (Homeobox domain-containing protein): (L4 larva Ce, in situ reporter) PMID:32814896
- ceh-44 (Homeobox protein cut-like ceh-44): (L4 larva Ce, expression assay) PMID:32814896
- ceh-48 (One cut domain family member): (L4 larva Ce, in situ reporter) PMID:32814896
- ceh-58 (Homeobox domain-containing protein): (L4 larva Ce, expression assay) PMID:32814896
- ceh-74 (Homeobox domain-containing protein): (L4 larva Ce, in situ reporter) PMID:32814896
- ceh-82 (Homeobox domain-containing protein): (L4 larva Ce, in situ reporter) PMID:32814896
- ceh-88 (Homeobox domain-containing protein): (L4 larva Ce, in situ reporter) PMID:32814896
- ceh-89 (Homeodomain-only protein): (L4 larva Ce, expression assay) PMID:32814896
- cho-1 (High-affinity choline transporter 1): (Nematoda Life Stage, in situ reporter) PMID:26705699
- dkf-1 (Serine/threonine-protein kinase dkf-1): (Nematoda Life Stage, in situ reporter) PMID:16613841
- dop-2 (Dopamine receptor 2): (Nematoda Life Stage, in situ reporter) PMID:33378642
- dop-6 (G-protein coupled receptors family 1 profile domain-containing protein): (Nematoda Life Stage, in situ reporter) PMID:33378642
- egl-3 (Neuroendocrine convertase 2): (Nematoda Life Stage, immunohistochemistry) PMID:11717360
- exc-7 (RRM domain-containing protein): (newly molted young adult hermaphrodite Ce, expression assay) PMID:32550450
- fax-1 (Nuclear hormone receptor family member fax-1): (Nematoda Life Stage, immunohistochemistry) PMID:16183052
- glr-1 (Glutamate receptor 1): (Nematoda Life Stage, in situ reporter) PMID:7477293; (Nematoda Life Stage, in situ reporter) PMID:11222641
- glr-4 (GLutamate Receptor family (AMPA)): (Nematoda Life Stage, in situ reporter) PMID:33378642
- glr-5 (GLutamate Receptor family (AMPA)): (Nematoda Life Stage, in situ reporter) PMID:11222641
- gnrr-6 (G-protein coupled receptors family 1 profile domain-containing protein): (Nematoda Life Stage, in situ reporter) PMID:32555288
- grk-2 (G protein-coupled receptor kinase 2): (Nematoda Life Stage, in situ reporter) PMID:28968387
- inx-19 (Innexin-19): (Nematoda Life Stage, in situ reporter) PMID:19621339
- kel-8 (BACK domain-containing protein;BTB domain-containing protein;Kelch-like protein 8): (Nematoda Life Stage, in situ reporter) PMID:16394099
- lgc-55 (Ligand-Gated ion Channel): (Nematoda Life Stage, in situ reporter) PMID:26348462; (Nematoda Life Stage, in situ reporter) PMID:19477154
- lgc-58 (Ligand-Gated ion Channel): (Nematoda Life Stage, in situ reporter)
- lim-7 (LIM/homeobox protein lim-7): (L4 larva Ce, in situ reporter) PMID:32814896
- lin-41 (Protein lin-41): (Nematoda Life Stage, expression assay) PMID:35622497
- lite-1 (High-energy light unresponsive protein 1): (Nematoda Life Stage, in situ reporter) PMID:25640076
- ncam-1 (NCAM (neural cell adhesion molecule) homolog): (Nematoda Life Stage, in situ reporter) PMID:19341471
- nmr-1 (LITAF domain-containing protein): (Nematoda Life Stage, in situ reporter) PMID:33378642
- pdf-1 (Pigment dispersing factor homolog pdf-1): (Nematoda Life Stage, in situ reporter) PMID:23143519; (Nematoda Life Stage, in situ reporter) PMID:33378642
- pef-1 (Serine/threonine-protein phosphatase with EF-hands pef-1): (Nematoda Life Stage, in situ reporter) PMID:11312268
- rab-6.1 (Ras-related protein rab-6.1): (Nematoda Life Stage, in situ reporter) PMID:26891225
- rig-1 (neuRonal IGCAM): (Nematoda Life Stage, in situ reporter) PMID:19341471
- rig-6 (Contactin rig-6): (Nematoda Life Stage, in situ reporter) PMID:19341471
- sax-3 (Protein sax-3): (Nematoda Life Stage, in situ reporter) PMID:9458046; (Nematoda Life Stage, in situ reporter) PMID:33378642
- sra-11 (Serpentine receptor class alpha-11): (Nematoda Life Stage, in situ reporter) PMID:15177025; (Nematoda Life Stage, in situ reporter) PMID:29293491; 3 more
- twk-40 (Potassium channel domain-containing protein): (Nematoda Life Stage, in situ reporter) PMID:35482723
- unc-17 (Vesicular acetylcholine transporter unc-17): (Nematoda Life Stage, in situ reporter) PMID:26705699
- unc-3 (Transcription factor unc-3): (Nematoda Life Stage, in situ reporter) PMID:26705699
- unc-42 (Homeobox protein unc-42): (Nematoda Life Stage, in situ reporter) PMID:26705699; (L4 larva Ce, expression assay) PMID:32814896; 1 more
- unc-46 (Lysosome-associated membrane glycoprotein 5): (Nematoda Life Stage, in situ reporter) PMID:27740909
- unc-6 (Netrin unc-6): (Nematoda Life Stage, in situ reporter) PMID:8562088
- unc-7 (Innexin;Innexin unc-7): (Nematoda Life Stage, in situ reporter) PMID:19621339
- unc-8 (Degenerin unc-8): (Nematoda Life Stage, in situ reporter) PMID:9010209
- unc-80 (Protein unc-80): (Nematoda Life Stage, in situ reporter) PMID:35482723
- zag-1 (Zinc finger E-box-binding homeobox protein zag-1): (Nematoda Life Stage, in situ reporter) PMID:30291162

Structure: AVBR
Ventral cord interneuron, synapses onto VB and DB motor neurons; formerly called beta.
Identifier: WBbt:0003867
Parent terms: is a lateral ganglion right neuron; is a AVB; is a head neuron; is a embryonic cell
